# Activated dendritic cell, Lung

Organism: Homo sapiens
Source: CellMarker 2.0
Tissue: Lung
Condition: normal

Marker genes (1):
- CCR7 (C-C motif chemokine receptor 7): experiment (PMID 31892341)

Papers: scRNA-seq assessment of the human lung, spleen, and esophagus tissue stability after cold preservation. Genome biology 2020 (PMID 31892341)
